# LINC02608

Organism: Homo sapiens
Source: Enrichr library lncHUB lncRNA Co-Expression
Set type: genes whose expression correlates most with the named gene across public RNA-seq samples
Resource: https://amp.pharm.mssm.edu/lnchub/

Genes (100):
APOC4-APOC2, C17orf100, NR1I3, ANG, C4BPB, C8A, HAAO, TM4SF5, A1BG, APOA2, APCS, ORM2, LRG1, F13B, PLA2G12B, PXMP2, CFHR3, HP, GOLT1A, HJV, GLYCTK, FH, ANGPTL3, OSGIN1, APOC3,
F12, SERPINC1, APOC4, GAMT, SERPINA4, ASGR2, ITIH1, SLC51A, TTC39C, F2, SAA4, CPN2, FUOM, FETUB, CYP2D6, F11, CA5A, C8G, ETFB, THPO, GBP7, IL27, PROC, RBP4, SDS,
VTN, MST1, PLGLB2, PLGLB1, MAT1A, MASP2, CCL16, UGT2B4, SERPINA11, HRG, HAO1, GCKR, CPB2, SLC27A5, ITIH3, SLC13A5, FTCD, ABCG5, SULT1A2, PRAP1, SERPINA10, UPB1, SLC38A3, CFHR2, ITIH4,
APOC2, AGXT, APOH, HPR, HPX, ASGR1, PIPOX, ALB, C8B, AKR1C4, AMBP, OTC, PFKFB1, APOC1, SARDH, UGT2B10, IGSF23, ZNF511-PRAP1, CFHR1, PON1, RIDA, TFR2, ARG1, CFHR4, ABCB4
